Organism: Xenopus tropicalis
Source: Gene Ontology annotations
Aspect: molecular function
Evidence codes: ISS sequence or structural similarity

Genes annotated directly (1):
- slc38a2 (solute carrier family 38 member 2): enables, ISS

Further genes annotated to more specific terms (1):
slc6a5

GO term: neutral L-amino acid:sodium symporter activity
Enables the transfer of a solute or solutes from one side of a membrane to the other according to the reaction: neutral L-amino acid(out) + Na+(out) = neutral L-amino acid(in) + Na+(in).
Identifier: GO:0005295
Synonyms: neutral amino acid:sodium symporter activity
Parent terms: is a amino acid:sodium symporter activity; is a neutral L-amino acid transmembrane transporter activity
Child terms with annotated genes: glycine:sodium symporter activity (1)
